Disease: nicotine withdrawal syndrome
Species: Rattus norvegicus
Database: Rat Genome Database disease ontology annotations
Description: This disorder is defined by signs and symptoms related to abrupt or gradual stoppage of nicotine (tobacco) use. The signs and symptoms include strong cravings, irritability, restlessness, insomnia, weight gain, and depression.
Identifier: DOID:9009367
Synonyms: NWS
Parent terms: is a withdrawal disorder
Evidence codes: IEP expression pattern

Genes annotated directly (2):
- Crhbp (corticotropin releasing hormone binding protein): IEP PMID:25762751
- Crh (corticotropin releasing hormone): IEP PMID:25762751
